# hsa-miR-181b-5p

Organism: Homo sapiens
Source: ENCORI (starBase), predicted sites supported by Argonaute CLIP-seq

Targets (2077):
KITLG, DNAJC10, ZNF106, MTF2, CRISPLD1, AC007687.1, FBLIM1, XIAP, ZNF100, STX3, SCAF11, EREG, CEP97, PPP1R3B, USP33, ARL4A, ANAPC16, CARF, AFTPH, GRK3, MPP7, SSR3, INO80, SUMF1, GAS1,
CCDC117, MOB4, TMED7, HOXA11, MRPL50, PIAS2, CDC42BPA, ADARB1, TNPO1, KPNA1, KIF3B, DENND4C, ZFR, MMP1, GGCT, AC132217.2, ZNF442, UBP1, MEF2A, FGD4, C2CD2, CA12, GOLGA1, C9orf72, SIN3B,
HOXD1, COPS2, MTA1, DUSP5, ZNF84, SAV1, ARMC10, SLC35E1, KPNA5, PRPF40A, ZNRF2, RDX, ARIH1, AGTRAP, RAB5A, FMNL3, SPATA2, PTAR1, UBE2G1, COX11, LMBR1, PSAP, TNS3, ST8SIA4, ADAMTSL1,
DCAF4, SOX5, ZMYND8, WDR36, SHMT1, NFYC, CAPRIN1, SOX7, ZNF841, NXPH1, ZNF441, CDH8, TGM2, PCDH20, RRP1B, RGL1, SLC25A12, RLIM, CFL1, ZNF626, CDC73, STAG2, SRSF11, WTAP, ZFP36L1,
HAUS6, PLCL2, SNX4, SLC1A3, CCL22, ZNF217, PIP4K2A, RECK, DDX21, ERBB4, PBX1, AKAP6, ALDH3A2, CLINT1, WNT10B, DCBLD1, TMEM196, RBPJ, XKR8, NCAPG2, PTGFRN, ISCA1, PHACTR4, GATA2, CIT,
GLS, TNRC6B, STARD4, ELOVL5, TBL1XR1, ACVR2B, PINX1, MTMR9, HMGCS1, PAK4, NBEA, OSBPL1A, PKD2, PLEK, PAK2, SMG1, ZNF468, EIF4E2, RBAK, RNF169, TGFBR2, SLC19A2, DDX3X, RPS6KA3, HYCC2,
MBOAT2, RANBP6, SNIP1, OSBPL8, PNMA2, AHR, SON, MTX2, KBTBD11, YPEL5, ILF3, PCGF5, KLF3, SHC3, KDM5A, VIP, CEP350, ACBD3, ZFAND3, DIP2B, FAM120AOS, MAPK1, NAAA, SLAIN2, ZNF181,
SGK1, ZNF146, RIF1, RNF141, RAP1GDS1, ZNF229, ERLIN1, GALNT10, RAPGEF4, ABI2, JADE1, SRRM4, DORIP1, OSBP2, PAPOLG, PPHLN1, LUM, TOR1AIP2, TTBK2, PUM1, AC068831.6, ARID3B, RAB23, ZCCHC14, TGIF2,
AL445524.2, KCTD20, EIF2S3, SESN3, CRYBG3, MCC, GIGYF1, SLC30A7, MRPS35, AMMECR1L, NUDT12, EIF4EBP2, PHC3, ZNF567, ALPK3, ZNF426, SNURF, LIMCH1, AC055839.2, YBX3, ITGA2, ZFP30, TARDBP, PCDHA1, ABCD3,
PEG10, MLLT10, BCAT1, ZNF367, PIP4K2C, RUBCN, PDGFRB, CHL1, RHOB, ZNF292, CHAMP1, AKIRIN2, ZIC2, DMXL2, SMCO4, TIAM1, SETD5, CAMTA2, U2SURP, ANKS1B, HSPA4L, GDI1, JPH1, ALDH9A1, OSBPL3,
KLF6, CHCHD7, HNRNPH3, H3-5, SLC39A14, TAF1D, FUCA1, MAPRE2, PHLDA1, DCUN1D1, NIPAL2, FNBP1, SCAMP2, CAMTA1, RNMT, RAB4A, MGAT5, EIF3F, ANXA11, LATS2, DNAJB1, ZNF618, RBM25, PDK1, GPR137B,
SIPA1L1, IMPA1, DRAM1, HEXIM1, CAPRIN2, COLGALT1, GOPC, TMEM203, MOB3B, CSNK2A2, CHD9, TAB3, ZNF443, GATM, CAMSAP2, MAP3K10, KCNA1, CSF2RB, CMTM4, ATPAF1, CNOT11, MYBL1, SLC4A10, SIK3, PCDHA2,
ZNF606, CISH, ZNF527, UBE2QL1, SVIP, SIRT1, CANT1, TEAD1, RNF11, CALM2, COIL, ATRN, INTS5, ARL2BP, PMAIP1, PIK3CB, RAD21, TADA2B, CHP1, TOMM5, UBR3, PCDHAC2, TPM1, POU2F2, AP1G1,
IFIT1, DEK, PRC1, PIGW, STEAP3, AK3, TENT4B, EGLN1, SEPTIN11, CCDC6, ABI3BP, CRTC3, ADGRL4, TM9SF3, ZNF43, GIT1, ADIPOR2, KRTCAP2, MRPL34, SIX4, COA4, STK38, TMEM123, MICAL2, MME,
NLE1, AL592490.1, VEGFA, ZNF268, SOX11, TOX, PROSER1, FOS, RBBP7, KALRN, DDX6, DOCK10, SLC6A6, CD69, PTBP2, LRRC8D, NDC1, BTBD3, IL6R, TAF15, LYPD6, ANP32A, MMP14, ZNF547, ZC3H6,
CLSTN1, WDR26, RCC2, PANK1, ZNF274, SDC2, SECISBP2, PDIK1L, SAMD4A, SFT2D1, OBI1, PPP1CB, SUGP2, BEND3, TGFBI, BCL2, ZNF124, MYCN, ITSN2, EEF2K, PNMA1, ZNRF3, IRF2BPL, OPA3, AP002990.1,
TBC1D5, SETD7, SELENOK, IPO8, PLBD2, MIDEAS, NAMPT, ZNF850, SLC35G2, FAM171A1, GABRA1, NFATC2IP, POFUT1, PCDHA12, SP3, ZNF382, ANKRD13C, SATB1, TRIM23, CD46, TAGLN3, TMCC3, NDRG2, FZD6, CCNK,
GNA12, TCAIM, LIN7C, ZBTB34, JCAD, STXBP6, ZDHHC7, PDPK1, BLOC1S2, ATP11C, KPNA4, RPL23, ZNF207, PLAG1, CEP15, ZNF257, ZNF419, KMT2E, MFAP3L, MED28, EYA3, TRIM22, DHCR24, NOTCH2, LOX,
MAN1A1, ADAM9, RAB3IL1, FGFR3, DNAJA2, GPX8, CTDSPL, INO80C, STK4, RAB3C, ARHGAP29, TTLL7, TBC1D20, RBMS1, DICER1, YTHDC1, MEX3A, SEMA3C, DDX3Y, TMEM184C, AAK1, ZMYND11, CPD, NUDT21, RBIS,
ZNF350, CHD7, STX2, ACSL3, NUS1, ZBTB7B, HECA, RSF1, CPEB2, STC2, DUSP3, ZZZ3, XPO7, API5, TMEM167B, KPNB1, PEAK1, AC008770.4, PCDHA13, FAM135A, PLCB1, CHD2, GLDN, RTN3, ZDHHC3,
MFSD12, WWC2, PRKX, NRGN, LAMC1, ENPP1, CBX7, TMEM181, TRNP1, ACAP2, NOG, SERTM1, OTULIN, ZNF266, NRCAM, NXT2, TSG101, FRY, H3-3B, GFPT1, ZBTB7A, ADCY9, TMEFF1, DDAH1, FAM219A,
ELAVL3, SLC35H1, RBM27, COL6A3, HNRNPU, ZNF655, RFLNB, UTRN, NRP1, NACC1, RPL13A, TLL1, DAB2IP, ASF1B, KHSRP, TAFA2, BTN2A1, LRRFIP1, ATP6AP2, SPIN1, ZNF639, PTPRT, TRIM33, AKT3, AUTS2,
CPEB4, ADAMTS1, ENTPD7, PLXNC1, MTMR12, VKORC1L1, UBE2R2, LPL, MTR, S1PR1, MRPL19, AL138752.2, SRGN, EIF5, C5, COG5, THSD1, UBE2A, KRIT1, PGM2L1, C9orf85, SCHIP1, STXBP5, SMYD1, AGPAT5,
SLC25A24, PNISR, RAB5IF, PIGK, DIAPH1, EHD1, B4GALT1, GALNT11, EMC10, DUSP22, LGALSL, IL1A, IGDCC3, VCL, WHAMM, CRIM1, CITED2, LPAR1, MCUR1, FDFT1, RAB15, TJP2, VPS13C, CCDC85A, RAI14,
FNDC3B, PI4K2B, PSIP1, MTMR6, TMEM267, YWHAG, EPC2, NHLRC2, LNX2, EXTL2, STOM, DSTN, ZNF704, FOXB1, GRM1, CPSF6, UBE2W, POU2F1, WASL, GOT2, GLB1, PCDHA11, PPIP5K2, ZNF799, MTCL1,
AMMECR1, SH3GLB1, CSNK1A1, KLHL24, ARL4D, RPL28, SLC25A37, KAT6A, RFC3, AGGF1, SLC9A6, ARL8B, LRCH1, TMTC3, ZNF493, KBTBD6, PCDHA10, REEP5, IVD, PTGS1, ZNF644, ZNF33B, HNRNPK, KAT7, VEZF1,
SERP1, ZNF480, SENP1, CCDC88C, ZNF510, LPP, RICTOR, PCDHA7, ACO1, HSPA5, FANCG, NR1D2, PLEKHA3, RPN2, SLC25A25, DIXDC1, BCAP29, TXNRD1, BAZ2B, GXYLT1, MKNK2, EGR3, ERF, SERPINE1, YTHDF3,
RBM26, BAZ2A, MAPK1IP1L, MATR3, HELLS, FNIP2, TOR1A, YOD1, P3R3URF-PIK3R3, EPS8, NUCLEOLIN, SLC9A3, SDAD1, ZFYVE16, RPS6KC1, PRDM4, PLPP3, PGRMC2, MTX3, ZDHHC18, PCID2, RNF146, ARHGAP5, COMMD8, ELOVL6,
CSNK1G1, PDIA6, ZFP37, DCP1A, FOXG1, PABIR2, RRM1, KDSR, TAOK1, NAP1L5, LPGAT1, HS2ST1, DIP2C, PBRM1, SLC2A13, TBL1X, KCNK5, ZFAND5, ADAMTS19, CHTF8, NEGR1, LCLAT1, RESF1, RAD51AP1, USP42,
SNRPN, ARSJ, GOT1, DNM3, SNN, SEPTIN2, ETF1, HPS5, DEPTOR, DCP2, DEF8, SFT2D2, TOB2, ZNF709, PER3, TRAK1, RNF7, TOM1L1, JAZF1, HIF1AN, PHF2, QKI, CRY2, LPCAT1, TTPAL,
SEC24C, BUB3, KPNA6, CACYBP, CGN, CACUL1, SOS1, LUC7L2, DOP1A, DPYSL2, ZNF134, ITCH, EXOC5, FBXW11, SLC12A2, GPR180, TBX18, SCARB2, STING1, ZNF800, MS4A1, GLCCI1, SYNE1, TM2D3, ARRDC3,
CSNK1G3, IQCJ-SCHIP1, PER2, PAN3, MNX1, LAPTM4B, KCTD3, BMF, RABGAP1, SACS, AFF1, BRI3BP, MRPL38, GSKIP, RFK, TLCD4, FRS2, PDCD4, ZCCHC2, CDKN1B, ZNF561, TLK1, PPP1R12C, ANAPC7, SLC7A11,
IDH1, SLC4A7, ACVRL1, THUMPD1, NAA50, MTCH2, UBE2Q1, TOMM20, QSER1, ZNF546, RBM12B, SCML1, WAPL, INSIG1, NLK, VGLL4, TOMM7, GDAP2, LMBRD2, CEP85L, PCBP1, SOX9, FOXK2, CIAO1, GNB4,
NIN, MIA3, INSIG2, H6PD, TPD52L2, LRP12, DSE, PAQR5, ATP6V0E1, FLT1, ARHGEF7, SORBS2, FOXP1, EIF4A2, ANKH, KCTD12, TNFRSF10B, CREB1, MEX3C, IER2, KCNB1, ATG5, MEAF6, DLC1, IRS2,
RAI1, KMT2A, ATMIN, SMIM13, ANKRD50, WDR35, ARL5A, EED, PRKCD, ABHD13, GGPS1, HINT3, CNDP1, EXOSC6, ACVR2A, GREB1L, FSTL1, VCAN, CHM, MAPKAPK3, SERINC1, INO80D, ATXN3, DGCR2, TNFAIP1,
SLC2A14, YWHAB, HMGB2, ZBTB20, FAM43A, FBXL2, AL358113.1, SORT1, RAD23B, KANK1, QDPR, REPS2, CDIPT, CNTRL, TUSC3, MET, WDR82, TMEM127, DUS4L-BCAP29, CNOT6, KLHL15, CXXC5, PLAU, CNST, PCDHA8,
CALCRL, PCDHA9, MADD, SPTBN1, ZNF264, APPBP2, CUL5, CTDSP2, CEBPA, ERLIN2, PRR13, MRPS23, HEG1, ALB, SGPP1, EVI2A, CBX4, MOGS, RNF43, GSE1, DCAF5, ST8SIA3, SUGT1, NCAPH2, TM9SF4,
NLRP1, ENTPD6, ZNF724, MS4A7, TENT5A, CLCC1, PABPC1, AL391628.1, ZNF726, AL445685.3, TIMP3, EPHA2, PTPRE, SLC10A7, KCNQ5, ACYP1, UNC80, DPAGT1, ZNF286A, HRH1, RAB18, MIEF1, HMGA2, ZNF326, LTV1,
SSX2IP, HSPH1, TSPAN7, SPP1, FBN2, METTL21A, ZNF506, SLC25A36, ACSL1, N4BP1, NEK7, STAU2, ATP8B2, CTNND1, GHITM, EIF2AK4, GNAI3, RAP2A, SIPA1L2, CEMIP, TMEM87B, ZNF586, PSEN1, YY1, TMEM135,
ZNF717, MACIR, SOX6, TSPAN5, SC5D, CABLES1, RPRD1B, TNS1, SS18L1, PHF3, MTUS1, NDFIP2, L1CAM, FAM91A1, TCTN3, TBC1D2B, AC005324.3, F2R, DNAJC5, OGT, PARD6G, G3BP2, NUCKS1, RNF38, KMT2C,
PALS1, GOLGA7B, RCN1, ATP2B1, XRN1, EID1, DPY19L1, AC244197.3, SEC16A, ZNF37A, IDS, PLEKHA1, MICU3, NCKIPSD, PHACTR2, TMEM106B, FRAT2, SV2A, NOS3, PPP2R2C, ATF1, AL513165.2, RAB1B, SNX9, ZBTB33,
DR1, FAM222B, BCL7A, TIMM21, UBL3, LEMD3, TRANK1, TLE1, FRAS1, FBXW2, MAP9, SMCR8, SMC2, CASC3, SRI, AL713999.1, FIGN, EEF1G, UBAC2, ADM, ZNF101, CC2D2A, GLYR1, ANKFY1, FAM117A,
HIPK3, LMAN1, AC087632.2, PRKCE, NRAS, IGFBP5, ZNF136, AL049844.1, ATP8A1, TBC1D31, TACC2, RAPGEF6, OSBPL6, PCDHA5, DIDO1, SRSF7, SLC9A8, SLC37A3, RNF6, TMEM18, DARS1, LRRC8A, LNPEP, MTMR2, LRRC8C,
CAMK2G, AP3M1, HOXC8, RFC1, CARNMT1, PRKAR2B, RAB11FIP2, GALNT4, GTF2E1, SGCE, TOGARAM1, SACM1L, PRDM1, ATP2B2, CDCA4, FBXO34, FUT4, EGR1, H1-0, GNAQ, GSTCD, POC1B-GALNT4, MED8, PLAC8, LONRF1,
TNFSF11, ZNF701, CREBL2, AGPAT3, IGFBP4, SOAT1, PHLPP2, DNAJC13, PATZ1, FKBP1C, METAP1, PXDN, PPIL1, CACNB2, CORO1C, LNPK, ZNF570, GNS, GOLT1B, ONECUT2, KIF3A, LBR, VCPIP1, AFG3L2, WNT9A,
ZC3HAV1, WDR7, SLC31A1, ACOX3, VRK3, NDUFA7, ELN, TADA1, AC022415.2, RAB8B, SLC38A1, DOCK4, RUNX1, PODXL, DSN1, MRFAP1L1, GPBP1, MYO9B, LIF, SLC48A1, MLEC, SMC1A, ATM, ZNF627, HYOU1,
AP1AR, FGF2, SPRY2, WDFY1, GMFB, HIPK2, AFF4, ARK2N, RNF103, DNAJC6, TRAPPC13, MAP3K2, LCP1, FAABTP, PRRC2C, CILK1, RGS1, ARAP2, GDA, ETS1, SLC38A2, PLS3, GUCY1A2, NECAB1, TAB2,
BTG2, GFM1, ZFP1, C11orf87, JUN, ARL6IP1, KIF2C, PIAS1, AC008758.1, CARM1, CLDND1, ZKSCAN1, DCN, ZMIZ1, ZFAND6, H3C4, PPP3CB, LRRC58, RAB40B, VHL, LRIG2, DNAAF5, APOL6, BLOC1S4, OTUD4,
HMCN1, EPS15, UGDH, ROR2, TBCA, BTBD10, VBP1, RAP1B, URM1, BAG4, TMEM33, MTCL2, AHNAK, CDC6, PPP4R2, ZNF117, RDH10, ATP2B4, ATP1B2, PAFAH1B2, AHCTF1, ARL5B, STAU1, HELZ, UTP14C,
IDI1, TGFBR3, MCFD2, ORMDL3, ATP1A2, EPHA4, ALG11, GRB10, SCRN1, SELENOT, ZNF16, STAMBPL1, APP, WNK1, EPHA7, YTHDF2, NET1, SLC25A4, TNS4, ZNF138, OSTM1, BHLHE40, SPRY4, SLC7A1, CDK8,
PPM1B, CDH1, OTUD1, STX6, KLC1, GPAT3, EEIG1, SLC20A1, PPP1R9A, E2F7, TMED4, ZNF281, RAD51C, ZNF212, SRPRA, GABRA4, MTARC2, TXNDC12, TET3, ZNF721, ADCY1, JADE2, GATAD2B, ANKRD52, SSB,
MCL1, CDC50A, CBFA2T2, DUSP10, MAP3K3, ERO1A, FRYL, PLEKHJ1, USPL1, CHORDC1, PRDM15, AFAP1, ZNF512B, FKTN, RGS16, MINK1, RCOR1, PURB, CLIP1, LRBA, FNBP4, ANKRD27, ZNF302, ITSN1, ZBED6,
YWHAZ, FMNL2, IKZF5, CUL4A, NCOA1, SNX5, SCLT1, AL353671.1, DENND11, ABHD15, CDC27, TNFRSF11B, ZNF33A, GTF3C4, SLF2, NR2C2, SNTB2, BRMS1L, DLGAP1, ZNF26, OTUD6B, PKDCC, RHOU, LDLR, CDK17,
SELENOI, ENDOD1, C1orf52, MYO1C, LPCAT2, TRAK2, PRKAA2, RABGGTB, HMBOX1, SLC35A4, SPTLC1, TBPL1, ESR1, VSNL1, ZNF12, EPDR1, LTAP1, LLPH, WASF1, HMBS, ZEB1, EMP2, MINDY2, AMFR, UBE4B,
MITF, TULP4, RERE, ZBTB44, DDI2, PPP1R2, IPO7, PAWR, PSD3, VMA21, AL031777.2, LYRM1, ZCCHC3, PITPNB, ICMT, IVNS1ABP, RBM14, PHF20L1, SIK2, KIF5A, ZBTB11, SLITRK1, RBM8A, PEBP1, MRPL42,
MKRN1, FSAF1, FKBP4, ULK2, RAN, SLC35B4, EMC1, PRLR, ASXL2, PROX1, ZNF664, IQGAP1, EEA1, ATP6V1A, SCD, SLC35D4, FHIP1A, PKP2, SFXN3, SCG5, PCLAF, BCL2L2, FOXN3, CELF1, KLHL5,
SPATS2, MOBP, TRMT10C, ING5, MAU2, ARL1, EPG5, THBS4, TCF7L2, ZNF776, TMCC1, FYTTD1, PAX9, RAPH1, EPB41L3, KCTD2, THSD4, DDIT4, ATL2, MAP2K1, PCGF2, LASP1, PAFAH1B1, PREPL, PVR,
PGR, VAPB, CXCL2, MED13L, CPT1A, CDADC1, PTPDC1, NT5DC3, ZC3H11A, REST, MIGA2, HDIP1, NAB1, SHC2, NIPA1, ZNF83, TBC1D14, MBLAC2, ACER3, COL1A2, UNKL, C2orf69, CHKA, AVL9, ZNF780A,
ID4, MYH10, CD48, EIF1, PDE2A, ICE2, KDR, PDE4DIP, INPP5F, TMED9, TMEM245, SMTN, TRIM44, CDK6, TIMM17A, EFCAB14, ETNK1, YTHDC2, USP8, GOLGA8B, ZNF544, KAT2B, MTAP, PDE7A, MEGF9,
MDM2, TSPAN14, GFOD1, NHERF1, RLF, ZNF594, GRK2, DAAM1, DYNLL2, DGKH, KIF5C, GAD2, IPO5, TMX3, TBC1D4, RAB11A, PRP4K, CD2AP, DYNC1LI2, CALR, DERPC, CALU, SHROOM3, TMEM115, ARHGAP18,
HIPK1, MSI2, ARFGEF2, RAB3IP, FBXO45, FAM168B, GCOM1, BMPR2, ARHGAP17, FASTKD1, GPCPD1, SMIM15, SLC16A6, DYNLRB1, GPRC5B, G3BP1, SREBF2, ARRDC4, KLHL2, TNKS, SLC9D1, SF1, HSDL1, HNRNPA3, GALNT2,
DCAF6, PRKCI, PHTF2, SLMAP, CCNB1, ATP5MC3, MSANTD3-TMEFF1, UBE2B, ZNF780B, PRDX5, FBXO28, COQ8A, PSMD10, ARID2, ZNF680, CBL, ATP1B1, ADAMTS5, ZNF652, SLC39A10, PYURF, ST6GALNAC5, FAS, RNF34, PCDHAC1,
ACTA2, SPIRE1, SPAG1, IGF2BP3, CASP2, ADO, HIGD2A, FKBP1A, SLC22A15, MBTPS2, GGA3, CAMSAP1, TPX2, ZNF844, INPP4A, SLC1A4, ZNF329, PRKAG2, PDS5A, DBT, ZNF621, TMEM165, DMXL1, ABI1, MARCKS,
MDM4, DAZAP2, SLC9A2, GNL3L, BIRC5, SASH1, PALLD, KLF9, PRTG, MAP3K8, XPO1, NFIB, DNAJA4, CDX2, ASPH, IPMK, CAVIN3, STX7, PIK3R1, ANO6, KLF15, MAN2A1, SERTAD2, HLTF, LARP4,
CAB39, MBNL1, CSRP3, SPESP1, SGSH, WSB2, ZNF107, CDH17, ME2, GK5, FAM3C, ACVR1C, PTGR3, STRN3, ATG2B, RASA2, SOWAHA, FRMD8, C2orf42, FIGNL2, PDGFRA, TATDN3, GTSE1, ST7, SMARCC2,
ITGA3, IGF2, THBS1, TMEM64, THOC7, EEF1E1, RPTOR, TNRC6A, SMC4, SLC30A10, PEX2, FBXO33, WSB1, ZNF823, ZNF267, SLCO1A2, GAPVD1, MEX3B, ZNF562, SGTB, LRRC14, C1RL, ZNF585A, PDHX, PDE5A,
TRRAP, GRIA2, DCAF16, MGA, CCN2, RASSF8, SOCS3, KLHL42, ZNF24, PCDHA6, FAM234B, GATA6, NPTN, RPS27A, ADAT2, NCBP2, UHMK1, IGF2BP2, SUMO3, PDCL, CXCL12, TP53INP1, BCLAF1, ADAR, ARHGEF3,
AKAP9, KRAS, C2CD5, SBNO1, NNAT, TGFBRAP1, CCAR1, GNA13, ARF3, RNF217, YAP1, COL5A1, C6orf62, C19orf12, FBXO11, PIK3R3, PHACTR1, DCLK1, RPS6KB1, ANKRD40, PRCP, NDUFB5, PERP, MBP, EPB41,
SBK1, ZNF592, NAT16, TTYH2, ADAM19, FOXN2, ATL3, PANK3, BPNT2, TMEM168, TRIM3, AASDHPPT, ARNT, NHLRC3, MAP3K21, MORC3, NR2F2, SMIM7, ATP13A3, NSMAF, NFAT5, PHIP, BICD2, GTPBP3, ODF2L,
PITPNA, TMTC2, SSBP2, RGS5, ANKRD33B, RPL15, PTPN3, PREX2, PPP3R1, UBA6, TRIM2, FAM107A, ARRB2, SMAD5, TUB, MYCBP2, ZNF92, MIER3, TMED10, COPA, CARD10, BAZ1A, ZNF436, SPOCK1, POLR3K,
CMC4, MYBBP1A, SUCLG2, TCF4, TMEM263, CETN3, SETX, SENP2, PCDHA4, TBC1D13, ZNF571, ZMYM1, GCC2, AC087289.3, PHAF1, JARID2, LONRF2, ZNF148, SYT4, AP001931.2, CREBRF, CREB5, WDR37, TMEM9, SRSF8,
ZNF232, PTGS2, ITGB8, LAMP2, IKBIP, ELF2, ALG2, PTX3, MKLN1, CDH13, ZNF714, SEL1L, SMS, NMT1, IL1RAP, PSPC1, POLR2K, URI1, BBS7, CAPZA1, ARNT2, CLK3, RIOX2, MYO5A, CXADR,
MAT2A, NCOA7, CHMP2B, PPP2R5E, HSPA13, USP15, ARMCX3, RIMKLB, SCD5, ATP11B, FNIP1, IRF8, ARHGAP26, KCNJ10, NUDT16, PAX5, SPAG9, PWWP2A, MAP1B, TRAPPC2, NAA40, LCOR, SYPL1, TTN, GOLGA8A,
KIF1B, MFSD6, SEC24A, CPOX, ATP2A2, NAPB, RIGI, PPARA, SLC66A2, HIGD1A, BRWD1, AKAP17A, CTNNA1, BTBD1, ZNF708, KDELR2, ACSL4, ALG10B, HPS3, EI24, AC068547.1, TGFBR1, SH2B3, SMAD7, H2AZ2,
DCBLD2, PFKFB2, PPP1R12B, ZNF175, CCN1, CREBZF, FAR1, AL353795.4, JMJD1C, PNRC2, SHE, NME6, PDK4, L2HGDH, STX12, NOVA1, ZNF253, PAM, SLC5A3, NEXMIF, PTPRD, PELI1, PIK3C2A, SLK, AKAP11,
CNTN1, NAA20, SLC2A3, FUBP3, SNX27, FLRT2, ZNF254, ZNF737, TSC22D2, PEX13, CALD1, MSANTD3, NFATC2, PCDHA3, CDR2, CCDC126, LEPROT, STRN, LIFR, BLCAP, RAPGEF5, APLP2, CDC40, SREK1, PPP1R3D,
MOSPD2, DNAJB14, LYPLA2, DTX4, C18orf54, CDKN2AIP, ENOX2, TCEANC, CCSER2, TBC1D9, HCN2, BIRC6, MSH6, AIRIM, BTLA, ATP8B1, HUWE1, CD59, ZNF121, SCFD1, MTURN, FAM169A, BLTP3B, HSP90B1, CALM1,
AZIN1, DNAJB6, BNIP2, GOLGA7, SLC30A1, DLD, BX470111.1, COQ10B, NKIRAS1, CAND1, TOPBP1, ZFP62, AKIRIN1, EIF1AX, METAP2, CALM3, ZBTB4, TAX1BP1, NUFIP2, MAPK12, LIN28B, ZBTB40, KLHL3, PEG3, TFRC,
NSD2, PUDP, NAP1L1, NR6A1, PLEKHB2, SP1, AC010323.1, KATNBL1, RIT1, NACC2, ZFP36L2, PTBP3, GPM6A, HIC2, SORBS3, ZNF675, TMEM94, DUSP6, WDFY3, MRPS16, EIF2AK1, SAR1A, E2F5, STT3B, ZNF730,
EMSY, HERPUD1, MARCHF6, PCYOX1, BET1L, NPM1, ZDHHC17, PPAT, NUAK2, CBX5, EMB, VPS13A, ARID5B, FAM107B, GCA, CCNG1, ALG10, CDKN3, ENAH, SRPK2, TMEM255A, RORB, DTD2, FHIP1B, MAP2,
PCNX4, ACLY, ZNF417, TAF7, ANKRD28, ZC3H12C, KBTBD8, SLC7A2, ZNF91, ATRNL1, DYRK2, RMI2, DIS3, ZNF184, ZNF669, BRD1, UBE2J1, POLR2M, BLOC1S6, APOLD1, DDX47, HERC4, RNF10, PPFIA1, TRAPPC10,
MAL2, TMF1, CCNJ, MIB1, CAPZA2, CRLF3, NR3C1, ULK1, PPA1, SERPINI1, VPS50, FYRD1, SOX13, AC091959.1, E2F1, PRDX3, RAB10, UFD1, COL4A5, OAS2, FBXL3, PIGY, COL16A1, DBF4, IPPK,
NEBL, YME1L1, FUT9, SNRNP200, ZNF791, ZNF35, GCNT4, TAF8, SLC39A13, JDP2, MAF, ARMC8, CEP120, TRIM71, PRXL2C, MYL6, UFM1, SCOC, ARF6, RASAL2, CNNM2, TCERG1, PAG1, EXOSC3, SEPTIN8,
CBFA2T3, TAF2
